GO term: 2-dehydro-3-deoxygluconokinase activity
Species: Escherichia coli K-12
Database: Gene Ontology annotations
Description: Catalysis of the reaction: 2-dehydro-3-deoxy-D-gluconate + ATP = 2-dehydro-3-deoxy-6-phospho-D-gluconate + ADP + 2 H+.
Identifier: GO:0008673
Parent terms: is a phosphotransferase activity, alcohol group as acceptor; is a carbohydrate kinase activity
Aspect: molecular function
Evidence codes: IBA biological aspect of ancestor; IDA direct assay; IEA electronic annotation

Genes annotated directly (2):
- ydjH (L-glycero-L-galacto-octuluronate kinase): enables, IBA
- kdgK (2-dehydro-3-deoxygluconokinase): enables, IDA PMID:13813474; IDA PMID:4944816; IEA; IBA
